clathrin-coated endocytic vesicle membrane
Gallus gallus, Gene Ontology annotations

The lipid bilayer surrounding a clathrin-coated endocytic vesicle.

Identifier: GO:0030669
Parent terms: is a clathrin-coated vesicle membrane; is a endocytic vesicle membrane; part of clathrin-coated endocytic vesicle
Child terms with annotated genes: clathrin coat of endocytic vesicle (9)
Aspect: cellular component
Evidence codes: IEA electronic annotation

Genes annotated directly (1):
- TYRP1 (tyrosinase related protein 1): located in, IEA

Further genes annotated to more specific terms (9):
AP2S1 STON1 SLC18A3 EPS15 AP2B1 AP2A2 TBC1D5 AP2M1 STON2
